trachea blood vessel
Mus musculus, Alliance of Genome Resources curated wild-type expression

Identifier: EMAPA:35874
Parent terms: is a respiratory system blood vessel; part of trachea
Aspect: anatomical structure

Genes expressed here (6):
- Axl (AXL receptor tyrosine kinase): (TS28, knock-in reporter)
- Casp12 (caspase 12): (TS28, knock-in reporter)
- Efemp2 (epidermal growth factor-containing fibulin-like extracellular matrix protein 2): (TS28, knock-in reporter)
- Fzd6 (frizzled class receptor 6): (TS28, knock-in reporter)
- Mmp17 (matrix metallopeptidase 17): (TS28, knock-in reporter)
- Pecam1 (platelet/endothelial cell adhesion molecule 1): (TS28, immunohistochemistry) PMID:34654883; (TS28, immunohistochemistry) PMID:21293003; 1 more
